Gene set: cellular calcium ion homeostasis (GO:0006874)
Species: Drosophila melanogaster
Database: FlyEnrichr library GO Biological Process GeneRIF Predicted zscore
Set type: genes predicted for the term from their co-expression with genes already linked to it

Genes (82):
- alpha-Spec (alpha Spectrin)
- AMPKalpha (AMP-activated protein kinase alpha subunit)
- AP-2alpha (Adaptor Protein complex 2, alpha subunit)
- Asx (Additional sex combs)
- Atx2 (Ataxin-2)
- Axn (Axin)
- bab2 (bric a brac 2)
- boss (bride of sevenless)
- botv (brother of tout-velu)
- bs (blistered)
- Ca-alpha1D (Ca[2+]-channel protein alpha[[1]] subunit D)
- cac (cacophony)
- CanA1 (Calcineurin A1)
- Dab (Disabled)
- DCTN1-p150 (Dynactin 1, p150 subunit)
- didum (dilute class unconventional myosin)
- DMAP1 (DNA methyltransferase 1 associated protein 1)
- dnr1 (defense repressor 1)
- DopEcR (Dopamine/Ecdysteroid receptor)
- EndoA (Endophilin A)
- Fife (fife)
- flfl (falafel)
- Fur1 (Furin 1)
- fzy (fizzy)
- GEFmeso (Guanine nucleotide exchange factor in mesoderm)
- GluClalpha (Glutamate-gated chloride channel subunit alpha)
- Gr5a (Gustatory receptor 5a)
- Gr61a (Gustatory receptor 61a)
- hiw (highwire)
- hppy (happyhour)
- Ir84a (Ionotropic receptor 84a)
- Khc-73 (Kinesin heavy chain 73)
- kst (karst)
- Letm1 (Leucine zipper and EF-hand containing transmembrane protein 1)
- LIMK1 (LIM domain kinase 1)
- Mmp2 (Matrix metalloproteinase 2)
- mon2 (monensin sensitivity 2)
- na (narrow abdomen)
- NaCP60E (Na channel protein 60E)
- Nmdar1 (NMDA receptor 1)
- nompC (no mechanoreceptor potential C)
- NSD (Nuclear receptor binding SET domain protein)
- Nup214 (Nucleoporin 214kD)
- oc (ocelliless)
- Or49a (Odorant receptor 49a)
- Or83c (Odorant receptor 83c)
- oxt (peptide O-xylosyltransferase)
- pasha (partner of drosha)
- Pi4KIIIalpha (Phosphatidylinositol 4-kinase III alpha)
- Piezo (piezo)
- pnr (pannier)
- PPO3 (Prophenoloxidase 3)
- Prosap (prosap)
- Pvf2 (PDGF- and VEGF-related factor 2)
- Pvr (PDGF- and VEGF-receptor related)
- pyd (polychaetoid)
- qvr (quiver)
- Rap1 (Rap1 GTPase)
- ras (raspberry)
- RhoGAP100F (Rho GTPase activating protein at 100F)
- rtp (retinophilin)
- RyR (Ryanodine receptor)
- sca (scabrous)
- Scr (Sex combs reduced)
- sky (skywalker)
- sli (slit)
- slo (slowpoke)
- Spt5 (Spt5)
- Srrm1 (Serine-arginine repetitive matrix 1)
- ssx (sister-of-Sex-lethal)
- su(Hw) (suppressor of Hairy wing)
- syd (sunday driver)
- tay (tay bridge)
- trbl (tribbles)
- trio (trio)
- tutl (turtle)
- unc79 (uncoordinated 79)
- unc80 (uncoordinated 80)
- Vav (Vav guanine nucleotide exchange factor)
- Vps13 (Vacuolar protein sorting 13)
- wfs1 (wolfram syndrome 1)
- zip (zipper)
